carboxyl- or carbamoyltransferase activity
Rattus norvegicus, Gene Ontology annotations

Catalysis of the transfer of a carboxyl- or carbamoyl group from one compound (donor) to another (acceptor).

Identifier: GO:0016743
Synonyms: carboxyl- and carbamoyltransferase activity
Parent terms: is a transferase activity, transferring one-carbon groups
Child terms with annotated genes: aspartate carbamoyltransferase activity (1); ornithine carbamoyltransferase activity (1)
Aspect: molecular function
Evidence codes: IEA electronic annotation

Genes annotated directly (2):
- Otc (ornithine transcarbamylase): enables, IEA
- Cad (carbamoyl-phosphate synthetase 2, aspartate transcarbamylase, and dihydroorotase): enables, IEA
